# NR3C2 (nuclear receptor subfamily 3 group C member 2)

Organism: Homo sapiens
Source: ChEA3 tissue library, skin
Content: genes co-expressed with the factor in samples of this tissue

Co-expressed genes (300):
RALGAPA1, CCSER1, ARHGEF12, ABCA10, ABCA8, ANK2, SYNE2, DMD, MBNL3, BLTP1, FLG2, KAT6A, ITPR2, RAPGEF5, PIK3C2G, DENND4C, AHNAK, MTUS1, CRYBG3, UTRN, ABCA6, MFAP3L, BCL2, VPS13D, LRBA,
LNPEP, BRAF, ZNF704, KIF13B, GAB1, PNRC1, WDFY3, ARHGAP5, KDM3A, ADGRB3, CFH, DOP1A, NTRK2, FRG2HP, ZC3H6, ALDH3A2, AHCYL2, C1orf21, MEGF9, AQP1, SESN3, DMXL1, CD207, HECTD1, KDM7A,
DIP2B, ATP13A4, SP3, PPP1R12B, ATP8A1, ITGA9, HLF, SYNM, CDON, ANKHD1, SPARCL1, HERC1, GPD1L, RALGAPA2, CNTN1, EXOC6B, NEBL, PARM1, MED13L, HIPK3, PKHD1L1, APPL1, ARHGAP32, FRMD4B, DSP,
LRRK2, SNRK, ARHGAP42, FHIP1A, UBN2, MYCBP2, CLASP2, SYNE1, SLC12A2, NKAIN3, SOS2, AC104058.1, CHL1, TET2, FGD4, MACF1, BRWD1, MYO9A, SCEL, AKAP13, ITPR1, MEF2A, SORBS1, ZC3H12C, ATP11B,
SPAG9, ATG2B, PAIP2B, TC2N, PATJ, CCDC3, ABCA5, RORC, VAV3, GCSAM, POF1B, F5, LIFR, FLG, ANKRD12, RBL2, MTURN, RP11-367O10.1, LIPN, ABCA9, STRN, DSC3, DSC1, CD200R1, PPM1L,
PTAR1, CYP39A1, BAZ2B, MED13, PIK3R1, SP1, STK32A, UBR3, PALMD, LDLRAD4, SELENOP, AC004022.8, DSG1, RAB27B, RP11-56H7.2, SEMA3G, AKAP19, B4GALNT2, FBXL3, ASH1L, FRYL, SPTBN1, NIPBL, ZBTB37, FANCC,
CNOT6L, ST3GAL6, KANSL1L, RP11-795J1.2, PLA2R1, PHF3, CADPS2, MAP3K2, RNF133, PLXDC2, ZNF460, DYRK1A, AFDN, SCARA5, LRCH1, DEPTOR, PPP4R3B, RELCH, AHNAK2, PREX2, DEFB108B, GGTA1P, PTPN3, DDX43P1, KCTD12,
SNRPGP4, PCM1, PGAP1, WWP1, IL34, HPGD, EXPH5, AHR, HMBOX1, FPGT-TNNI3K, FGL2, ZBTB10, IL16, ZBTB20, PCDH7, APLF, ESYT2, CTNND1, DENND11, AC013286.1, MON2, DDX6, MARF1, AKAP9, SGK3,
GAS7, LHFPL3, DICER1, RP11-191A15.1, BTAF1, FRRS1, TXNIP, KAT2B, RP11-145O15.2, RLF, GOLGA8N, RAPGEF4, DOCK9, EPC2, NBPF19, MCTP1, HLA-DQB2, PARD3, DNAJC19P5, SMG1, NFAT5, INTS6L, RP11-459D22.1, GAREM1, RUFY4,
MAP3K1, AC069063.1, MRTFB, ANGPTL1, RP11-64D22.1, CEP350, ECM2, SENP6, AC008074.5, PDLIM1P4, RNF43, ADGRL3, CTD-2146O16.1, SECISBP2L, KCNT2, ANKRD36, ANK3, IDE, RAPH1, ACAP2, ELK4, GRK3, RP11-379F4.1, SLC16A10, KIAA1671,
CENPC, ZNF736, LONRF1, BTG1, SIK2, ABLIM1, SPATA31F2P, TMEM273, RORA, FCER1A, PDZD2, TIAM1, RP11-255H23.5, MAS1L, RELL1, CRYM, RANBP2, GPR37, TMPRSS6, CAMK1D, LATS1, GULOP, ERAP1, WDR26, NFIB,
VPS13C, DENND6A, TMT1A, PTPRB, BCHE, BRD10, CGNL1, VPS54, KIDINS220, SPG11, TAOK1, TRPV6, LGI4, PPM1A, RNF180, CCDC50, RNF169, RPL31, PPFIBP2, ELF2, OBSCN, VPS13A, USP24, LOC100421166, SACK1B
